# adult midgut muscle cell

Organism: Drosophila melanogaster
Source: Alliance of Genome Resources curated wild-type expression

Muscle cell of a muscle of the adult midgut, surrounding the epithelium (Miller, 1950).

Genes expressed here (3):
- dsx (doublesex): (adult stage, in situ reporter) PMID:20454565
- rk (rickets): (pupal stage, in situ reporter) PMID:24814146; (pharate adult stage P14, in situ reporter) PMID:24814146; 16 more
- Zasp66 (Z band alternatively spliced PDZ-motif protein 66): (adult stage, immunohistochemistry) PMID:31123042

Further genes annotated to more specific terms (3):
- Ilp3 (Insulin-like peptide 3)
- TkR86C (Tachykinin-like receptor at 86C)
- wg (wingless)

Identifier: FBbt:00003534
Parent terms: is a adult visceral muscle cell; is a midgut muscle cell; part of adult midgut
Child terms with annotated genes: adult midgut circular muscle cell (3)
